Organism: Homo sapiens
Source: Enrichr library DisGeNET
Set type: genes associated with a disease
Resource: https://www.disgenet.org

Genes (12):
ABCB1 ABCG2 CBFA2T3 CLEC10A GATA1 GLIS2 ISCU KDM5A KMT2A MLLT10 NUP98 RBM15

Gene list: Childhood Acute Megakaryoblastic Leukemia
